# L-kynurenine:glyoxylate transaminase activity

Organism: Mus musculus
Source: Gene Ontology annotations
Aspect: molecular function
Evidence codes: IDA direct assay; IEA electronic annotation; ISO sequence orthology; ISS sequence or structural similarity

Catalysis of the reaction: L-kynurenine + glyoxylate = 4-(2-aminophenyl)-2,4-dioxobutanoate + glycine.

Genes annotated directly (2):
- Aadat (aminoadipate aminotransferase): enables, IEA; ISS; ISO
- Kyat3 (kynurenine aminotransferase 3): enables, IDA PMID:19029248; IEA

Identifier: GO:0047315
Synonyms: kynurenine-glyoxylate aminotransferase activity; kynurenine-glyoxylate transaminase activity
Parent terms: is a transaminase activity
